Organism: Mus musculus
Source: Enrichr library TRANSFAC and JASPAR PWMs
Set type: genes with a predicted binding motif of a transcription factor near the promoter
Resource: http://jaspar.genereg.net/html/DOWNLOAD/

Genes (1770):
1700012B07Rik 1810009A15Rik 1810065E05Rik 2510009E07Rik 4921517D22Rik 4930571K23Rik 6430571L13Rik 9130401M01Rik 9530002B09Rik A1cf AA986860 Aamp Aar2 AB056442 Abcc2 Abcc4 Abcf2 Abcg2 Ablim1 Acad11 Acad9 Acap1 Acbd6 Ace Acnat2
Acot5 Acp4 Acrbp Acsm3 Acsm4 Acsm5 Acss3 Actr10 Actr1b Actr2 Actrt1 Actrt2 Acy1 Adam1a Adam21 Adam24 Adap2 Adcyap1r1 Adgrg2 Adora1 Adrb3 Agpat3 AI316807 AI837181 AI846148
AI848100 Akap3 Akr1b8 Akr1c20 Alas2 Alcam Aldh1a2 Aldoart1 Alg12 Alx3 Amn1 Ampd2 Amtn Amy1 Amy2a2 Amy2a3 Amy2a4 Amz1 Anapc11 Anapc15 Ang Ang2 Ank1 Ank2 Ankef1
Ankrd24 Ankrd27 Ankrd53 Ankrd6 Anks1 Ano5 Anxa10 Aopep Ap4e1 Apc Apeh Aplnr Apoa2 Apobec2 Apod Apoh Aqp7 Arap1 Arb2a Arcn1 Arfgef3 Arhgap11a Arhgap15 Arhgap17 Arhgap39
Arhgef18 Arhgef6 Arid1b Ark2c Arl5c Arln Armc8 Art4 Asap1 Asb9 Asgr2 Atg4c Atp13a5 Atp1b4 Atp2c2 Atp5mk Atp5pd Atxn3 Awat1 AY761184 Azi2 Azin1 B2m B3gat1 B3GNT1
B9d2 Babam1 Bacc1 Bag5 Bank1 Bbs4 Bbs5 BC017643 BC024479 BC030307 BC048609 BC048671 BC049715 BC049730 BC049762 BC051070 BC080695 BC094916 BC100451 BC125332 Bcl2l11 Bcl2l2 Bco2 Bcor Bcs1l
Bhlhe22 Bicd1 Bicdl2 Blmh Blnk Bloc1s6 Blzf1 Bmper Bmyc Bod1l Bpifc Brinp3 Bspry Btbd8 Btbd9 Btn1a1 Btnl2 Bud13 C1qtnf6 C1ra C1rb C2 C86695 Ca1 Ca10
Ca14 Cacna1i Cacna2d4 Cacnb4 Cacng6 Cadm1 Calb1 Calcrl Calhm4 Calhm5 Calhm6 Camk1g Camk2d Capn11 Capns2 Card6 Cars2 Casp6 Casz1 Catsper2 Catsper4 Cbfb Cbr2 Cbs Cbx1
Cbx4 Ccdc12 Ccdc121rt3 Ccdc146 Ccdc150 Ccdc157 Ccdc158 Ccdc177 Ccdc180 Ccdc6 Ccdc77 Cchcr1 Ccl27a Ccl27al Ccl27b Ccl9 Ccna2 Ccnc Ccne2 Ccnj Ccnt1 Ccr6 Ccrl2 Cct3 Cct7
Cd274 Cd300lf Cd37 Cd3e Cd53 Cd69 Cd99l2 Cdc42ep3 Cdc42ep5 Cdc50b Cdh12 Cdh17 Cdhr1 Cdk11b Cdkl1 Cdkl4 Cdkn1a Cdkn2b Cdo1 Cds2 Ceacam10 Ceacam11 Ceacam13 Ceacam18 Ceacam3
Cenpn Cep128 Cep170 Cep55 Cept1 Ces1f Ces2a Ces2f Cetn1 Cetn3 Cetn4 Cfap410 Cfap43 Cfap52 Cfap97d2 Cfd Cfhr1 Cgas Chchd5 Chd1 Chdh Chek1 Chi3l1 Chlsn Chrm2
Chrm5 Chrna9 Chrnb2 Chrnb3 Chsy3 Chuk Cib1 Cisd2 Ckmt2 Cks1brt Clca2 Clca4c-ps Cldn34d Clec18a Clec4n Clic1 Clic3 Clic6 Clip4 Clta Cma1 Cmc1 Cngb1 Cnot4 Cntnap2
Coa4 Cobll1 Cog2 Col14a1 Col1a1 Cope Cops3 Cops9 Cox15 Cox6a2 Cox7b Cplx2 Cplx3 Cplx4 Cpm Crabp1 Cracd Crbn Cript Crk Csf2rb Csn1s2a Csnk1g2 Cst12 Cst13
Cst7 Ctbs Ctdspl2 Ctf1 Ctnna3 Ctps2 Ctsb Cttnbp2 Cttnbp2nl Ctxn2 Cul9 Cutc Cwc22rt1 Cwc22rt2 Cwc22rt4 Cxadr Cxcl15 Cxcr2 Cxxc5 Cyb561d2 Cyp26b1 Cyp2c55 Cyp2j13 Cyp3a25 Cyp3a59
Cyp4f15 Cyria Cysltr1 Cysltr2 Cyyr1 D630039A03Rik Daam1 Dagla Dapl1 Dbnl Dbx2 Dcaf1 Dcaf12l1 Dclk3 Dcn Dcpp2 Dcun1d4 Ddc Ddx4 Ddx60 Defa29 Defa43 Defb1 Defb20 Defb52
Dennd4b Deptor Dgka Dgkh Dhdh Dhrs9 Dhx58 Dhx9 Dio1 Dkk2 Dlg1 Dlgap1 Dlk1 Dlx5 Dlx6 Dmkn Dmtf1l Dnaaf4 Dnah17 Dnah2 Dnaja1 Dnajb2 Dnajb4 Dnajc19 Dnase1l3
Dnd1 Dntt Dpep1 Dpf3 Dpm1 Dpp6 Dpp9 Dpy19l4 Dpys Dsc2 Dscc1 Dsn1 Dthd1 Dtna Dtx2 Dtx4 Dtymk Dus3l Dusp28 DUXBL Dydc2 Dync2i2 Dynlt5 Dyrk1b E2f7
Ebf4 Ecel1 Eddm13 Edn3 Eef2kmt Eeig2 Efcab3 Efl1 Efna1 Efnb2 Egln2 Egr3 Ehd1 Eif2b2 Eif2s2 Eif4b Eif4g1 Eif5a Elane Elavl2 Elmod3 Eloc Elovl1 Emc9 Emilin3
Enpp3 Entpd3 Epb41l5 Epg5 Epm2aip1 Eppin Erap1 Eras Erbb2 Ercc6 Ercc6l Erg Eri3 Erich1 Erich2 Erlec1 Esco1 Esp31 Esp34 Ess2 Etl4 Exoc4 Exosc2 Exph5 F11r
Faap20 Fabp5 Fam169b Fam177a Fam177a2 Fam181b Fam234b Fam32a Fam47e Fam72a Fancd2 Fat4 Fbh1 Fbrsl1 Fbxo38 Fbxw10 Fcer1a Fcgr1 Fcgrt Fgd4 Fgfrl1 Fgl1 Fhip1a Fhit Fip1l1
Fmo13 Fmo6 Fmr1 Fn3krp Fnbp1 Fnd3c2 Folr2 Foxa2 Foxl2 Frmd7 Fsd1 Ftdc1 Ftsj1 Fubp3 Fxyd6 Fzd2 G0s2 Gabbr1 Gabrd Gabrg1 Gabrg2 Azin2 Galnt16 Galnt3 Galnt6
Galnt7 Gapvd1 Gar1 Gas1 Gas2 Gas2l3 Gatad2b Gatb Gbgt1 Gbp11 Gbp2 Gbp4 Gbp6 Gbp8 Gcnt1 Gcnt3 Gdi1 Gfm2 Gfod2 Gfral Gga3 Gimap4 Gimap7 Gja5 Gjc2
Glb1l2 Glipr1 Gm10439 Gm12185 Gm12250 Gm13040 Gm13057 Gm14137 Gm14288 Gm15091 Gm15114 Gm15127 Gm15455 Gm21953 Gm4841 Gm5622 Gm7168 Gm9376 Gm9758 Gna15 Gnai3 Gnb5 Gngt1 Golga1 Gpatch2
Gpbar1 Gpc1 Gpcpd1 Gpd2 Gphb5 Gpr15 Gpr18 Gpr33 Gpr39 Gpr65 Gpr68 Gpx2 Gramd2b Greb1l Grin1 Grin2b Gripap1 Grm1 Grm5 Gsdmd Gsg1 Gsta1 Gstt4 Gtf2f2 Gtf2h1
Gtpbp6 Gtsf1l Gucy2d Gzf1 H1f8 H2-D1 H2-K1 H2-M2 H2-M3 H2-Q10 H2-Q4 H2-Q6 H2-Q7 H2-Q8 H2-Q9 H2-T22 H2-T24 H2-T27 H2-T3 H2ac13 H2ac15 H2ac18 H2ac19 H2ac20 H2ac6
H2aj H2al1m H2bc18 H2bc21 H3c13 H4c4 Habp2 Habp4 Hadh Hapln3 Hbb-bh1 Hbb-y Ppox Hdac2 Hdac3 Heatr5a Hectd3 Hecw2 Heg1 Hephl1 Hexd Hhatl Hhipl1 Hif1an HIST1H2AP
Hmg20a Hnrnpf Hnrnpu Hnrnpul2 Hormad2 Hoxa7 Hoxa9 Hoxd1 Hp Hpcal4 Hpdl Hps5 Hrk Hs3st1 Hs3st5 Hsd17b3 Hsd17b7 Hsp90ab1 Hspa12b Hspbap1 Hspd1 Htr3b Hyal3 Ice2 Ifi205
Ifi27 Ifi30 Ifi44 Ifit1 Ifit1bl1 Ifit1bl2 Ifitm1 Ifitm6 Ifitm7 Ifna15 Ifnl2 Ift122 Ift56 Ift57 Ift88 Iftap Igbp1b Igsf5 Igsf8 Ik Ikbkb Ikzf2 Ikzf5 Il10rb Il12b
Il17a Il17d IL1F9 Il20ra Il25 Il27 Il5ra Impg2 Ing5 Inpp4a Inpp4b Ipcef1 Iqck Iqgap2 Iqschfp Irf2 Irf2bpl Irf9 Isg15 Isl2 Isoc2b Itgb3 Itgb6 Jak3 Jaml
Jarid2 Jdp2 Jmjd1c Kansl1 Kat6b Kazald1 Kbtbd7 Kcna1 Kcnab1 Kcnh1 Kcnh7 Kcnh8 Elk3 Kcnip4 Kcnk18 Kcnq5 Kcp Kctd1 Kdm7a Khdrbs1 Kif2a Kir3dl2 Kirrel3 Klhdc4 Klhdc7b Klhl13
Klhl5 Klk1b27 Klrb1a Klri1 Klrk1 Kmt2b Kng2 Knl1 Krr1 Krt18 Krt26 Krt32 Krt78 Krtap10-22 Krtap13 Krtap4-13 Krtap9-21 Ktn1 Lair1 Lalba Lamp3 Lamp5 Lap3 Lats2 Lbx2
Lca5 Lce1a2 Lce1i Lce1l Lck Lcn4 Ldah Ldb3 Ldc1 Ldoc1 Lelp1 Lemd1 Lhfpl3 Lhpp Lig4 Lilra5 Lilrb4b Lin52 Lin54 Tgs1 Lin9 Lingo2 Lins1 Llgl2 Lmo2 LOC100040786
LOC100502921 LOC100502953 LOC100504710 Lonrf1 Lonrf3 Lpcat3 Lpin2 Lpin3 Lpp Lrguk Lrp1 Lrrc18 Lrrc3b Lrrc63 Lrrc72 Lrrc74a Lrrfip1 Lrsam1 Lsg1 Lss Ltbp1 Luzp4 Ly75 Lypd1 Lysmd2
Lyz3 Macf1 Macir Macrod2 Maf Maged2 Magee1 Magee2 Magi3 Magohb Majin Mal Man1b1 Man2a1 Map3k19 Map7 Mapk8ip3 Max Mc1r Mcc Mchr1 Mea1 Med17 Med21 Med9
Meikin Melk Mettl14 Mettl15 Mettl8 Mex3d Mfap2 Mfap3 Mfap5 Mfsd12 Mfsd6 Mga Mgat4a Mgat4c Mgl2 Mgst1 Mid1 Mier1 Milr1 Mindy2 Mknk1 Mllt11 Mmp1a Mms22l Mgat1
Mogat2 Mpp4 Mr1 Mrgprb2 Mrpl19 Mrpl24 Mrpl46 Mrps11 Mrps26 Mrps6 Mrs2 Ms4a1 Ms4a13 Ms4a4d Msantd1 Msl2 Mt4 Mag Psap Mtch2 Mtcl2 Mtcl3 Mterf1a Mterf1b Mthfd2
Mtmr2 Mtmr3 Mtx1 Mtx3 Muc4 Mutyh Mx1 Mx2 Mxi1 Mycn Myg1 Myl6 Myl6b Mylk2 Mymx Myo1c Myo3a Myo7b Myo9b Myocd Myod1 Myof Myom2 N4bp1 N4bp2l1
Naalad2 Naaladl1 Nacad Nagk Nanos2 Nap1l2 Nat8f5 Nckap5 Ncor1 Ndfip2 Ndrg1 Ndrg2 Ndufa2 Ndufb9 Ndufs4 Ndufv3 Necab1 Nedd8 Nedd9 Neurod6 Nf2 Nfam1 Nfatc2 Nfatc3 Nfe2l2
Nfkbil1 Nfkbiz Nfu1 Nfya Nherf1 Nipal1 Nktr Nkx3-1 Nlrp3 Nlrp4a Nme7 Nol11 Nol4 Nop14 Nop56 Notch4 Npat Nphp3 Cnp Nprl2 Nr6a1 Nrep Hrg Nrip1 Nrm
Nsd2 Nsrp1 Nt5c2 Nts Nucks1 Nudt21 Nup210l Nup98 Nutm2 Nxn Nxt2 Nynrin Oas1b Oas1c Oas1g Obi1 Obox6 Oca2 Odf2l ODZ1 Ogdhl Ogfr Olfm4 Olfml3 Olfr197
Olig2 Oog1 Opn5 Optc Or10aa1 Or10aa3 Or10d5j Or10j5 Or10q12 Or11g2 Or11h4 Or11i1 Or12d12 Or12d17 Or12e8 Or13a18 Or13a20 Or13a21 Or13a28 Or13c3 Or13n4 Or1e21 Or1e25 Or1e26 Or1n2
Or1s2 Or2d2b Or2d3 Or2i1 Or2w2 Or2y10 Or2y12 Or2y1e Or2y8 Or4a74 Or4b1 Or4c108 Or4c111 Or4c115 Or4c116 Or4c118 Or4c120 Or4c29 Or4c3d Or4e5 Or4f54 Or4k44 Or4k6 Or4p8 Or51ag1
Or51ah3 Or51h5 Or51i1 Or51k2 Or51q1 Or52e18 Or52h9 Or56a4 Or5a1 Or5ac24 Or5an1 Or5b112 Or5b94 Or5bh3 Or5g27 Or5h17 Or5h26 Or5j3 Or5p1 Or5p59 Or5p81 Or5t7 Or6b9 Or6c210 Or6c5
Or6c74 Or6d14 Or7a42 Or7e178 Or8a1 Or8a1b Or8b12c Or8b38 Or8b57 Or8c8 Or8g33 Or8g37 Or8k39 Or8k53 Or9a4 Or9g3 Or9g4 Or9g4b Or9i16 Orm1 Ormdl2 Osbpl3 Oscp1 Oser1 Osgepl1
Osr1 Otc Oxr1 Oxtr P2ry10b P2ry14 P2ry6 Pabir3 Pabpc1 Pafah1b3 Pah Pak1ip1 Pak3 Pam16 Pan3 Papolb Paqr6 Pard3 Pard3b Parp10 Parvb Pbld1 Pcbp1 Pcdh8 Pcdha11
Pcdha2 Pcdhga3 Pcdhga4 Pcdhga5 Pcdhgb1 Pcmtd1 Pcsk5 Pcyox1 Pdcd4 Pdcl3 Pde1b Pde1c Pde6c Pdgfrb Pdlim7 Pdp2 Pdxp Pdzk1ip1 Pea15a Pfdn1 Pfkfb2 Pfn1 Pggt1b Pgpep1 Phex
Phf14 Phf2 Phf21b Phgdh Phospho1 Pi4k2b Pif1 Pign Pik3ap1 Pik3r5 Pilrb1 Pimreg Pirb Pitx2 Pja2 Pkdcc Pkib Pkig Pkmyt1 Pkp2 Pla2g5 Plb1 Plcb4 Pld1 Plec
Plekhb1 Plekhb2 Plk1 Pln Plod2 Pmaip1 Pml Pmvk Pnkd Pnoc Polr1e Pomgnt1 Pomk Popdc2 Pou2af1 Pou2f1 Pou5f2 Ppfia2 Ppil3 Ppm1b Ppp1r11 Ppp1r2 Ppp1r21 Ppp2r3c Ppp4r3c1
Ppp6r2 Pradc1 Pramel31 Pramel3c Pramel51 Pramel57 Pramel61 Prb1c Prcp Mbp Prickle2 Prkcz Rax Prl2a1 Prl8a2 Prop1 Prpf38a Prpf8 Prr13 Prr5l Prss35 Prtg Psd3 Psd4 Psg17
Psg18 Psg20 Psg27 Psg28 Psmb4 Psmb8 Psmg2 Ptcd1 Ptgr3 Ptk2 Ptpa Ptpn11 Ptpn23 Ptpn5 Ptprd Ptprj Ptprk Ptprr Ptrh1 Pvr Pxdc1 Pxmp4 Pym1 Qpct Qprt
Rab15 Rab20 Rab28 Rab33b Rab36 Rab38 Rab3a Rab7 Racgap1 Rad51ap1 Rag2 Rala Ralb Ralgps2 Ralyl Rapgef2 Rasgef1b Rbfox2 Rbl1 Rbm12b1 Rbm8a2 Rbms1 Rbms2 Rbms3 RBMY1A1
Rbpms Rc3h2 Rcn1 Rcn3 Rcor1 Reck Recql Reep2 Rell2 Rem2 Resf1 Retreg1 Rfk Rgs7 Rgs9bp Rhcg Rhoh Rhoq Rhox11 Rhpn1 Ric1 Ric3 Riok1 Rit1 Rnase12
Rnase2b Rnasel Rnd1 Rnf103 Rnf145 Rnf150 Rnf215 Rnf32 Rnf4 Rnf7 Rnmt Rnpc3 Robo2 Rp1l1 Rp2 Rpe Rpl21 Rpl36a Rprd1b Rps23 Rps6kb1 Rps6kl1 Rpusd2 Rtcb Rtkn
Rtp3 Runx1 Ryr3 S100a3 S100a5 S1pr2 Sac3d1 Safb Sall1 Samd4 Sap30 Sars1 Sash1 Satb1 Saxo6 Sbk2 Sbspon Scaf8 Scamp2 Scel Scgb3a1 Scn3b Scn9a Scpppq1 Sec14l2
Sec16a Sec16b Sec23b Sec24b Sec31a Sec61b Sectm1b Selenbp1 Selenos Selenow Sem1 Sema3a Sema5b Sema6b Senp3 Serinc5 Serpina10 Serpinb10 Serpinb2 Serpinb3b Serpinb3c Sertad2 Sertm1 Sestd1 Sfrp5
Sft2d3 Spp1 Sgsm1 Sh2b1 Sh2b3 Sh2d3c Sh3bp1 Sh3bp5l Shc2 Shroom4 Siah1b Siglech Sir2l1 Sirt6 Sis Sit1 Skap1 Skic2 Slc12a6 Slc15a2 Slc19a2 Slc19a3 Slc22a6 Slc24a2 Slc25a22
Slc25a37 Slc25a4 Slc29a1 Slc2a13 Slc2a6 Slc35e1 Slc35e3 Nat2 Slc39a7 Slc43a1 Slc44a3 Slc46a2 Slc5a12 Slc6a18 Slc6a4 Slc7a7 Slc9a1 Slc9a2 Slc9a7 Slco1a1 Slf2 Slfn2 Slfn4 Smad5 Smarca2
Smc2 Smc6 Smg1 Smg8 Smim11 Smim3 Smim8 Smlr1 Smox Smyd4 Snd1 Sntg1 Sntn Snx12 Snx30 Socs5 Socs7 Sowahb Sox1 Sox4 Sp100 Sp110 Spag1 Spag9 Spam1
Spata2l Spata9 Spcs1 Speer4d Speg Spem1 Spg11 Spin1 Spin2c Spin2d Spo11 Spring1 Sprr2b Sprr2e Sprr3 Spry2 Spry3 Spsb4 Spta1 Srd5a2 Srgap2 Sri Srsf11 Srsf19 Srsf9
Ssbp1 Ssxb15 St3gal2 St3gal3 St6gal2 Stac3 Stard13 Stfa2 Stk32a Stk35 Stk39 Stk40 Stx19 Stx5a Sucla2 Svep1 Svs5 Svs6 Syn3 Syncrip Syngr2 Synm Taar2 Taar3 Taf10
Taf11 Taf5 Tafa2 Tapbpl Tas2r114 Tas2r122 Tas2r136 Tas2r138 Tax1bp1 Tbc1d14 Tbc1d2b Tbx20 Tceal1 Tceal7 Tcf19 Tchh Tcstv3 Tdrd6 Tefm Tet1 Tex13a Tex14 Tex15 Tex19.1 Tex19.2
Tex28 Tex46 Tex56 Tfam Tfdp1 Tfpi2 Tfr2 Tgif2lx1 Tgm1 Tgm3 Tgm6 Thoc5 Tifab Timd2 Tinag Tlcd5 Tle3 Tle4 Tlr12 Tm2d3 Tm4sf20 Tmco1 Tmed5 Tmed7 Tmem106c
Tmem11 Tmem131l Tmem14a Tmem158 Tmem214 Tmem221 Tmem242 Tmem51 Tmem53 Tmem68 Tmem9 Tmem92 Tmprss11c Tmprss4 Tmt1a Tnfaip1 Tnfrsf14 Tnfsf10 Tnfsf15 Tnip1 Tnp2 Tnpo1 Tnrc6c Tomm40l Tomm5
Tor1aip1 Tor1aip2 Tox Tpsab1 Traip Trap1 Trappc13 Trex1 Triap1 Tril Trim11 Trim12a Trim12c Trim21 Trim23 Trim30b Trim32 Trim43c Trim44 Trim46 Trim71 Triqk Trmt10b Trmt61a Trp63
Trpm3 Trpm5 Trps1 Try5 Tshz1 Tshz2 Tsku Tspan6 Tspan8 Tspo Tssk1 Ttk Ttc1 Ttc16 Ttc24 Tubb1 Tubd1 Tubg1 Tubgcp6 Tulp4 Txndc2 Txnip Uba5 Ube2v1 Ube4a
Ubl5b Uck1 Ucp3 Ufd1 Ugcg Unc13c Ung Upp1 Usf1 Usf3 Ushbp1 Usp17la Usp17ld Usp34 Usp38 Usp6nl Utp23 Vcam1 Vcpip1 Vezt Vkorc1 Vmn1r107 Vmn1r111 Vmn1r117 Vmn1r131
Vmn1r135 Vmn1r143 Vmn1r155 Vmn1r159 Vmn1r163 Vmn1r191 Vmn1r195 Vmn1r225 Vmn1r227 Vmn1r24 Vmn1r245 Vmn1r254 Vmn1r255 Vmn1r260 Vmn1r63 Vmn1r69 Vmn1r85 Vmn1r95 Vmn2r101 Vmn2r104 Vmn2r107 Vmn2r108 Vmn2r120 Vmn2r2 Vmn2r54
Vmn2r69 Vmn2r74 Vmn2r75 Vmn2r83 Vmn2r98 Vps13d Vps26b Vps45 Vps51 Vsig1 Vsig2 Vwa5b1 Vwa7 Wars1 Wbp2 Wbp2nl Wdfy4 Wdr11 Wdr25 Wdr37 Wdr53 Wdr81 Wee1 Wfdc15a Wfdc2
Wmp Wnt2 Wnt7a Wscd2 Xcr1 Xirp2 Xkr9 Xlr5b Yrdc Ythdf3 Zbtb37 Zbtb44 Zbtb46 Zbtb48 Zc2hc1a Zc3h10 Zc3h12c Zc3h15 Zc3h18 Zc3h3 Zc3h7a Zc3hav1 Zcchc18 Zdbf2 Zeb2os
Zfp217 Zfp26 Zfp280c Zfp322a Zfp329 Zfp35 Zfp367 Zfp37 Zfp40 Zfp407 Zfp446 Zfp516 Zfp518a Zfp558 Zfp595 Zfp599 Zfp616 Zfp655 Zfp668 Zfp710 Zfp712 Zfp72 Zfp758 Zfp810 Zfp85
Zfp865 Zfp87 Zfp942 Zfp944 Zfp946 Zfp948 Zfp953 Zfp959 Zfp976 Zfp997 Zfy2 Zik1 Zim1 Zkscan2 Zmat2 Znhit6 Zscan12 Zscan25

Gene set: IRF8 (mouse)
